Organism: Homo sapiens
Source: ChEA3 tissue library, prostate
Content: genes co-expressed with the factor in samples of this tissue

Co-expressed genes (300):
PRKCG LHFPL4 NKX2-4 SMOX SEMA4B ICAM1 FABP1 APOC3 APOC4-APOC2 KIRREL2 SBK3 BPIFA4P TM4SF4 PDE4A CHST15 NNMT CREB3L3 APOH SERPINA1 ACTL6B CFHR2 NKX2-1 OSMR FABP7 APCS
SLC26A7 TRNP1 APOA2 PGGHG PITX3 RP4-608O15.3 TGM2 SLC6A6 PTGES PNMA2 EPDR1 WFDC10B MBIP KCNQ3 BARHL2 MELTF AQP3 TF COCH CPB2 CTBP2P4 CTSL RP11-16E18.1 UCHL1 SCRT2
UGCG CTSA PATL1 UBC LHX1 TNFRSF1A MAF1 CT83 LBP CACNG6 RHEB EDIL3 TXNRD1 SNAP25 HORMAD2 CD99L2 PRTFDC1 RBP4 SAA4 FOXE1 PLEKHG4B CYP2C8 CDH17 LYN MAFG
VTN F9 MED15 NRBP2 SGCE DPY19L1 HP TBC1D3P1 ALDH3B1 SLC39A1 KCNK15 NCEH1 GSK3A RP11-535M15.2 ADGRG2 SHISA7 TFAP2B SCGB1D1 RP11-187C18.4 RAB31 SLFN13 DAZAP2 PCDHA7 SFTA3 TJP2
CRP MTRR ALDOB SERPINA6 IGFBPL1 PEPD XXBAC-B444P24.10 C9 SWAP70 NKX2-8 SLC16A5 OTC NXN WFDC13 RP3-407E4.4 SUSD1 SLC25A21 AMOTL2 UGDH PRDM13 GLS LPCAT1 FBXO17 FGB AHSG
FGG ZNF574 SHISAL1 BAIAP2L1 HTATIP2 USP44 PLPPR3 CAVIN1 S1PR4 NQO1 FMNL1 AFM RAB34 CRYAB HNRNPUL1 GCLC ABCC3 ITIH1 GYS2 RPSAP71 TMEFF1 PRAP1 CNTFR PPARD CHRNB1
HPX RP11-686D22.3 ANKRD33B MGAT5B EMID1 CYP2S1 LY6K TSPAN3 NFKBIE RUSC2 NCOA7 RPL36AP15 CRIM1 VAT1 SHC1 NPC1 AMBP PVR PITPNM2 B4GALNT1 EFHD2 C8A AKR1C3 ORM2 HPCAL1
AIFM2 SNTB1 CDKN2A ZNF280A DEDD2 AC007325.2 CDRT15P14 KLHDC2 PTGR1 IFNAR2 CH507-42P11.8 GC MLNR PPP1R1A PIP4P1 COXFA4L3 PTCHD3P3 CNTNAP1 PLIN2 KLRF1 DBNDD2 FTL TPGS2 GPRC5A AKR1E2
BPIFB2 SERPINC1 ATP10A PROC ST18 FGL1 ANGPTL8 BTG3 BTG4 MMP17 CHMP1B CPLX2 NFE2 CTSLP1 RELB AGPAT2 CERCAM CFHR5 SERTAD2 CAPN2 G6PD CLPTM1 NAPSA AXL TMEM215
CCDC74B HAL ITIH2 GRAMD1B HEATR5A PROSER2 PLA2G12B FGA SCRN1 SMAD3 CRYAA PLAAT1 CEBPB SLC4A2 NAB2 KNG1 IGHV3-22 CPM PHF19 MTND4P12 ATP1A3 KIFC3 SCRT1 AKR1B1 LZTR1
ADCY3 B4GALNT3 CLCF1 CTD-2319I12.3 LMO3 CYP3A4 TEAD1 BAAT PCDHA2 MYL12A C3P1 GDF5 TNIP2 TPCN1 YWHAEP7 RASGEF1A PROS1 TRAM1 BCL3 ARL14EPL C11orf86 MYOF MFF SLC5A8 SHB
CCDC71L CALB2 NAMPTP1 PALM2AKAP2 ZIC1 NR3C1 LGALS4 JOSD1 MEGF9 SPMIP6 PLS1 ABTB2 MSLN RP1-186E20.1 TAP2 ITM2C ARRB2 RING1 CFL2 TESK1 DNER F2 TM4SF5 RHOF FAM167A

Transcription factor: FOXA3 (forkhead box A3)
